Organism: Homo sapiens
Source: DSigDB
Evidence: PubChem bioassay activity

Targets (4):
- AR (androgen receptor): Ratio Potency (uM) 19.4938 uM
- CYP19A1 (cytochrome P450 family 19 subfamily A member 1): Potency 34.3762 uM
- NR1H4 (nuclear receptor subfamily 1 group H member 4)
- PPARG (peroxisome proliferator activated receptor gamma): Potency 17.3739 uM

Compound: Paraoxon-methyl
